Gene set: Salvage pyrimidine ribonucleotides
Species: Homo sapiens
Database: Harmonizome dataset PANTHER Pathways
Link: http://www.pantherdb.org/pathway/pathDetail.do?clsAccession=P02775
Set type: pathway
Association: protein-pathway associations from curated pathways
Measurement: association by literature curation

Genes (8):
NME3, NME4, UCK1, UCK2, UCKL1, UPP1, UPP2, UPRT
